Organism: Canis lupus familiaris
Source: Gene Ontology annotations
Aspect: molecular function
Evidence codes: IEA electronic annotation

Genes annotated directly (1):
- NEU3 (neuraminidase 3): enables, IEA

Further genes annotated to more specific terms (3):
- NEU2 (neuraminidase 2)
- NEU4 (neuraminidase 4)
- NEU1 (neuraminidase 1)

GO term: alpha-sialidase activity
Catalysis of the hydrolysis of alpha-glycosidic linkages in oligo- or poly(sialic) acids.
Identifier: GO:0016997
Parent terms: is a hydrolase activity, hydrolyzing O-glycosyl compounds
Child terms with annotated genes: exo-alpha-sialidase activity (4)
